ZFAND1 (Homo sapiens): relations recorded in MSigDB transcription factor motif sets

ZFAND1 has its expression controlled by HSF1; SP1.